Organism: Homo sapiens
Source: miEAA, GO Annotations indirect mature

microRNAs (60):
hsa-miR-122-3p hsa-miR-1227-3p hsa-miR-1228-3p hsa-miR-1247-3p hsa-miR-1278 hsa-miR-1304-3p hsa-miR-1307-3p hsa-miR-193a-3p hsa-miR-193b-3p hsa-miR-1976 hsa-miR-2115-5p hsa-miR-2276-3p hsa-miR-3187-3p hsa-miR-3190-5p hsa-miR-3194-3p hsa-miR-320a-3p hsa-miR-320b hsa-miR-320c hsa-miR-320d hsa-miR-4258 hsa-miR-4267 hsa-miR-4268 hsa-miR-4279 hsa-miR-4284 hsa-miR-4429
hsa-miR-4448 hsa-miR-4529-5p hsa-miR-4638-5p hsa-miR-4701-5p hsa-miR-4707-3p hsa-miR-4715-3p hsa-miR-4722-3p hsa-miR-4735-5p hsa-miR-4772-3p hsa-miR-4775 hsa-miR-4794 hsa-miR-5001-3p hsa-miR-516a-3p hsa-miR-516b-3p hsa-miR-576-3p hsa-miR-664a-5p hsa-miR-6727-3p hsa-miR-6728-3p hsa-miR-6741-3p hsa-miR-6747-3p hsa-miR-6765-3p hsa-miR-6772-3p hsa-miR-6778-3p hsa-miR-6789-3p hsa-miR-6791-3p
hsa-miR-6796-3p hsa-miR-6829-3p hsa-miR-6836-3p hsa-miR-6890-3p hsa-miR-7151-3p hsa-miR-7162-5p hsa-miR-7977 hsa-miR-892b hsa-miR-9-3p hsa-miR-941

microRNA set: quinone catabolic process (GO:1901662)
